leukocyte chemotaxis involved in inflammatory response (GO:0002232)
Mus musculus, miEAA, GO Annotations indirect mature

microRNAs (19):
mmu-miR-124-3p, mmu-miR-129-5p, mmu-miR-143-3p, mmu-miR-24-3p, mmu-miR-297a-5p, mmu-miR-297b-5p, mmu-miR-297c-5p, mmu-miR-345-3p, mmu-miR-3473c, mmu-miR-466d-5p, mmu-miR-466i-5p, mmu-miR-466k, mmu-miR-466l-5p, mmu-miR-669d-5p, mmu-miR-669h-3p, mmu-miR-669k-3p, mmu-miR-675-3p, mmu-miR-7b-5p, mmu-miR-9-5p
